Gene set: 15466718-Table4
Species: Homo sapiens
Database: Harmonizome dataset GeneSigDB Published Gene Signatures
Study: PMID:15466718
Link: http://genesigdb.org/genesigdb/signaturedetail.jsp?signatureId=15466718-Table4
Set type: PubMedID
Association: gene-PubMedID associations by PubMedID of publication reporting gene signature
Measurement: association by data aggregation

Genes (12):
GSN, BGN, COL6A3, CAV1, VCAM1, TGFB3, CCN3, MYOM1, ITM2A, PRSS12, LAMA2, THBS1
